Organism: Homo sapiens
Source: ChEA3 tissue library, innate immunity
Content: genes co-expressed with the factor in samples of this tissue

Co-expressed genes (300):
EFCAB5, SPATA6L, SLC26A8, MOG, RP5-1000K24.2, SIM2, RP11-15G8.1, DMC1, CYP27C1, KIF6, FBXO40, TMPRSS2, LPAL2, LYPD5, RP11-566K19.12, ASB18, TMPRSS11BNL, ACSL6, ZNF716, MTND4P30, TRPV3, AC063976.7, RP11-804M7.1, PROM2, IZUMO1,
ZNF674, EFCAB12, PARGP1, RP11-1109M24.14, AC008686.1, ABHD1, LRRD1, ZNF662, MIA2, SLC22A9, AC005281.1, FYB2, RSPH10B2, FOLH1, CCT6B, LRRC2, TPRXL, CYP4F3, ABHD12B, RAD9B, FAR2P1, SYT12, ADH4, YWHAQP5, PVRIG,
POTEI, BTNL9, AP006285.1, AP006285.2, HYKK, C20orf144, CPB1, OR7D2, GADL1, TCF23, RBFOX3, ZNF7, CELA3B, TMC4, PPP1R13L, RP5-1063M23.3, RP11-382D8.5, MINAR2, HTR3B, NUGGC, RP11-483G21.3, SACK1F, KLC3, HTN1, KCNV1,
PKD1L2, HTR1D, RSPH10B, ODAD1, C4orf36, ERVW-1, EFCAB3, BNIP3P28, TMEM40, GCNT3, CYP1A2, MCF2L2, TPM4P1, SLC28A2, LDHAL6CP, DNAH9, ZNF578, RP11-307A17.2, RP11-849H4.2, IQCF3, ANKRD36BP2, RASEF, ACSBG1, CRX, TSPAN10,
CPN2, PTCHD1, TMPRSS4, IRAK1BP1, CTD-2547L16.3, PDE4C, LMOD3, CTD-2206N4.4, AL596220.1, ADRA1A, LINC02898, RANBP17, GPLD1, ZNF829, NTN5, RP11-749H20.3, PDE11A, KLRD1, CYP4F11, HERC2P8, RP1-296G17.3, ZFP42, CTCFL, CCDC171, MYO15A,
FBXO15, PTPN3, KIR3DX1, CYB5R5, LINC02210, SLCO1A2, MYLK3, MGAT4C, C12orf60, CYP3A5, HERC2P5, ZNF665, ADGRD2, POU5F2, GRM6, LAMB4, TERB1, OR13I1P, LHFPL5, IGHD, PDZD7, RAD52, GREB1, ATP5MGL, AP002962.1,
AKR1B15, ZNF826P, GSTO2, CFAP221, CHMP4C, FRMPD3, CORIN, C10orf67, KCNJ14, TMEM184A, MLANA, C4BPB, AL023875.1, LMNTD1, KIAA2012, PRDM5, ZNF585B, C2CD3, LRRC74B, PLXDC1, TMC7, CTD-2554C21.2, TLCD4, RHOXF2, CA5B,
NOS1, SLC9A4, OTUD6A, CTSLP2, FUT1, RHD, ANKRD62, LGI1, RP1L1, NEK5, ZNF383, CCDC158, RP11-687F6.4, NUAK2, RP3-499B10.3, XRCC2, ZNF90P1, HSD17B2, CCDC169, CCDC122, MSANTD1, TRAPPC2, KCNE4, TMEM116, RP11-583F2.1,
GDA, RPS4XP5, MEIOC, STPG1, SERTAD4BP, DYNAP, DCDC1, SPINK9, TPTE2P2, DENND2C, AARD, AGXT, ZBTB8B, RP11-526A4.1, RP11-153I24.5, DAND5, WFDC1, TOGARAM2, RAD54L2, RP11-1348G14.1, PPIAL4G, ZNF483, MMS22L, CCN5, ZNF587P1,
HMCN2, UPP2, ARHGAP28, GNRHR2, FAM228B, TRAPPC3L, NPFFR1, BEND2, ATP1A4, C6orf132, RP11-331G2.6, CFAP69, FAM221A, TRIM73, RP3-393P12.1, RP11-586D19.1, CDKL1, CFAP74, C8orf34, SPTB, RP11-313J2.1, MTO1, SCART1, CYP4F8, AGBL1,
CYP2B6, AC012454.4, MAP3K15, C2orf81, COL28A1, SLFN12L, EFCAB6, RP11-730A19.5, MIXL1, MYCBPAP, AKR1B10P2, LCLAT1, CLDN4, RIC3, KCNK3, CCDC141, SCLY, TEX35, HSFY1, PCDHB13, POTEC, GSTT4, ASPA, POLR1HASP, SLC1A6,
PGM5P2, ZNF506, ZC3H11D, TECRL, CYP2C9, PLPP2, AKAP19, ZNF850, ZNF773, IYD, TMEM212, FOXL2NB, ELMOD3, SLC27A5, RP5-961K14.2, XKR9, ZNF442, USHBP1, AC008565.1, ANKS4B, CTD-3145H4.1, ZNF876P, TRIML2, ONECUT3, ZNF793

Transcription factor: POU5F1B (POU class 5 homeobox 1B)
